Organism: Homo sapiens
Source: DGIdb

Targets (4):
- GNAS (GNAS complex locus): DTC
- NOD2 (nucleotide binding oligomerization domain containing 2): DTC
- SMAD3 (SMAD family member 3): DTC
- TSHR (thyroid stimulating hormone receptor): DTC

Compound: NSC-50688
